Set: 15466185-Table2
Species: Homo sapiens
Database: Harmonizome dataset GeneSigDB Published Gene Signatures
Study: PMID:15466185
Link: http://genesigdb.org/genesigdb/signaturedetail.jsp?signatureId=15466185-Table2
Set type: PubMedID
Association: gene-PubMedID associations by PubMedID of publication reporting gene signature
Measurement: association by data aggregation

Genes (23):
AKAP9, ASNS, BCL7B, BLVRA, CAV2, COBL, GNAI1, HBP1, HUS1, INSIG1, IRF5, LFNG, NCF1, NIPSNAP2, NPTX2, PCOLCE, PTPN12, RARRES2, SERPINE1, SMO, STEAP2, TRIP6, ZNF277
